microRNA set: RP11-333E1.1
Species: Homo sapiens
Database: miEAA, NPInter mature

microRNAs (1):
- hsa-miR-106a-3p
